GO term: P-TEFb complex binding
Species: Sus scrofa
Database: Gene Ontology annotations
Description: Binding to a P-TEFb complex.
Identifier: GO:0106140
Parent terms: is a protein-containing complex binding
Aspect: molecular function
Evidence codes: IBA biological aspect of ancestor; IEA electronic annotation

Genes annotated directly (4):
- BRD4 (bromodomain containing 4): enables, IEA
- HEXIM1 (HEXIM P-TEFb complex subunit 1): enables, IEA
- JMJD6 (jumonji domain containing 6, arginine demethylase and lysine hydroxylase): enables, IBA; IEA
- TAF7 (TATA-box binding protein associated factor 7): enables, IEA
